# RNA modification

Organism: Homo sapiens
Source: Gene Ontology annotations
Aspect: biological process
Evidence codes: IEA electronic annotation; IMP mutant phenotype; TAS traceable author statement

The covalent alteration of one or more nucleotides within an RNA molecule to produce an RNA molecule with a sequence that differs from that coded genetically.

Genes annotated directly (2):
- CDK5RAP1 (CDK5RAP1 mitochondrial tRNA methylthiotransferase): involved in, IMP PMID:22422838
- PARN (poly(A)-specific ribonuclease): involved in, TAS PMID:9736620

Genes annotated directly: involved in, IEA (14):
- DKC1 (dyskerin pseudouridine synthase 1)
- METTL16 (methyltransferase 16, RNA N6-adenosine)
- PUS1 (pseudouridine synthase 1)
- PUS10 (pseudouridine synthase 10)
- PUS3 (pseudouridine synthase 3)
- PUS7 (pseudouridine synthase 7)
- PUS7L (pseudouridine synthase 7 like)
- PUSL1 (pseudouridine synthase like 1)
- RPUSD1 (RNA pseudouridine synthase domain containing 1)
- RPUSD2 (RNA pseudouridine synthase domain containing 2)
- RPUSD3 (RNA pseudouridine synthase D3)
- RPUSD4 (RNA pseudouridine synthase D4)
- TRUB1 (TruB pseudouridine synthase family member 1)
- TRUB2 (TruB pseudouridine synthase family member 2)

Further genes annotated to more specific terms (162):
APOBEC3G NAT10 NSUN6 FASTKD2 LSM10 TRMT61A TRMT10A TRMU QTGAL TRMT44 MRM2 OSGEP RAMAC BUD23 METTL5 WTAP METTL2A NOP56 ALKBH7 ELP2 MRM1 URM1 APOBEC3C RNMT QTRT1
RAMACL LCMT2 NAF1 GTPBP3 TRDMT1 APOBEC3D CDKAL1 ZCCHC4 FTSJ1 RBM15B THADA CTU2 TYW2 SNRPD3 WDR4 SYNCRIP NHP2 QTRT2 SNRPG HENMT1 TRMT10B TRMT61B MPST ELP4 NSUN3
LARP7 CTU1 RBM15 SNRPD2 GON7 SNRPF MEPCE FBL DUS1L NOP10 METTL15 MTO1 TRMT1L FDXACB1 APOBEC3A ELP5 HSD17B10 MTFMT TRMT11 THUMPD1 METTL2B GAR1 APOBEC1 ALKBH8 NOP2
QNG1 TRMT13 NSUN4 METTL4 TFB2M ADAT3 ADAT2 SLC35F2 ELP3 NSUN5 APOBEC3F METTL14 ELP1 METTL15P1 NOP58 OSGEPL1 DTWD2 METTL3 SNRPD1 ANKRD16 TFB1M NSUN2 TYW5 ADAD2 APOBEC3B
DUS3L SEPSECS THG1L MOCS3 TRMT5 DALRD3 THUMPD3 TRMT9B TRMT10C YRDC EMG1 AICDA TRMT1 THUMPD2 SPOUT1 FBLL1 ADARB1 METTL25B ALKBH1 KTI12 A1CF SARS1 MRM3 TRMO TPRKB
TYW1 METTL8 WDR6 QTMAN HNRNPAB TYW3 ADARB2 LSM11 TRMT112 TARBP1 DUS4L FTSJ3 APOBEC3H TRMT6 SNRPB DIMT1 SNU13 APOBEC2 BCDIN3D TYW1B TGS1 METTL1 AARS1 SSB SNRPE
ELP6 DUS2 METTL6 PTCD1 DTWD1 TRIT1 JMJD6 DPH3 ADAD1 RBM47 ADAR TSR3

Identifier: GO:0009451
Parent terms: is a RNA metabolic process; is a macromolecule modification
Child terms with annotated genes: rRNA modification (37); RNA methylation (83); pseudouridine synthesis (18); tRNA modification (98); base conversion or substitution editing (19); mRNA modification (25); oxidative RNA demethylation (3); snRNA modification (7); mitochondrial RNA modification (17); RNA acetylation (1)
